# asparaginase activity (GO:0004067)

Organism: Homo sapiens
Source: miEAA, GO Annotations indirect mature

microRNAs (4):
hsa-miR-192-5p, hsa-miR-21-5p, hsa-miR-215-5p, hsa-miR-335-5p
